MZ in midinferior temporal cortex
Homo sapiens, Harmonizome dataset Allen Brain Atlas Prenatal Human Brain Tissue Gene Expression Profiles

Set type: tissue
Association: gene-tissue associations by differential expression of gene across tissues
Measurement: gene expression by microarray

High expression (662):
PCK1, LALBA, TUBE1, ANKRD20A5P, SNORD81, CDX1, RPS21, CCNH, CD300E, VCF2, KMO, NME8, KLRB1, RRN3P2, FGF8, AP1S2, UQCRHP2, LINC01312, USP15, WHRN, PTGFR, CDPF1, P2RX1, ADGRF2P, ICOS,
HTR3A, OR9G9, VNN1, INTS2, CLCF1, IQCF2, CCDC158, CCDC85C, NNT, C18ORF21, ZFAS1, UFC1, SPACA3, IRAK2, NSA2, BSN, WDR44, RNPC3, CIPC, SNORD14E, LINC00342, GNPDA2, RERGL, LOC401805, CNR1,
PSMA1, EFCAB13, COX6A1, VARS2, ZGRF1, SLCO1B1, FAM47C, CACNB4, OGT, RABGAP1, GFM1, AADAC, RNF2, BMS1P1, ARSF, CLDN8, NR3C2, GPAM, TOMM7, TATDN1, USF2, TIMM9, ABCA12, PRSS8, AOC1,
ZNF157, PBOV1, RPL23AP82, MEX3D, COL11A2, TIPE3, VSTM2A, TAF1D, CDK3, RDH16, PPP1R3F, PIP, VPS29, SLC4A7, USP12, GRIP2, VAMP2, RPL36AL, BLOC1S1, OR5C1, S100A3, WFDC11, SLC9A3, ZNF750, KRTAP9-3,
BACH1, DCAF15, MAGEB3, LRRC8D, OR5AP2, PTEN, NFAM1, STEAP4, GK2, TRIM64B, PLCXD3, PDCD4, FAM170A, GAST, IGBP1, PFDN4, IGIP, USP34, ZFAND1, TMEM119, MCTP2, CACNA1A, NDUFS5P7, SNX29, LOC100289026,
CCNB1IP1, CYP7A1, EYA1, ZNRF2P1, EEF1A2, RUFY2, SEC61G, FCER1A, OR52L1, BEAN1, ALDH18A1, PTRHD1, UCHL3, ERMN, NUP210L, SPMIP10, ZBTB41, CYLC2, SLC67A1-AS, HDX, KDM4C, TSKS, DDT, HTR1F, LINC01191,
SBF1, ZBED11, B4GALNT4, CWC15, RELN, ZBTB16, DCAKD, LINC00687, GJA3, KLRF1, THOC7, ZNF254, OR10J5, WRN, WWP1, C8orf74, GP1BB, TAFA3, YTHDC2, ANKRD36BP2, LRP3, ABCA8, NOPCHAP1, CCL13, RPL26L1,
IFI44L, TUT7, MTIF3, DLX3, THAP2, OR2W5, RPS17, CPZ, NFU1, BRF1, ARHGEF35, CD1A, ZNF765, CDKL3, MGAT5, ANKRD33, KRT76, CRH, FBRSL1, SIRPD, RB1, CBX6, TSSK1B, SP8, YBX1,
FCN3, FOXE1, PAM16, GTSF1, LOC100294391, RNASE2CP, PCDH11X, ARMCX1, ANKRD36B, LYRM4, TACR2, ZNF737, ETV2, NACA, FRG1, MITD1, ZNF503-AS1, RGS12, LINC02897, FN3K, OR5L2, EBF4, ZNF208, ZNF728, PKNOX2,
LSM1, TAS2R31, RPS14, PLXND1, SCGB1D1, ZNF141, FAM204A, MCCD1, DMRT2, BBLN, CXCL14, KRTAP19-2, DNAH17, GLCE, TEX13B, SMIM22, ZNF800, SF3B4, RSBN1L, SCGN, GAS5, ZNF736, CD79A, PTPN11, P2RX3,
KCNJ3, CYP3A4, SVEP1, FILIP1L, NTN4, ZNF124, CYP3A7, ZNF92, RPL21, WFIKKN1, UPK3A, PROM2, RPL38, XIST, GSDMB, RASD2, PCNT, SSUH2, SACK1H, ALX1, RAB43, RPL23, OR2T6, PABIR1, ZNF493,
TIFAB, MBIP, ZFTA, ZC3H11D, C20orf141, IGF1, ZNF681, CIMIP7, ZNF962P, ZNF595, ROCK1, CIROZ, CTAG2, MAP4K5, LARS1, ZNF43, ZNF66, LOC100129291, LOC554174, LY6D, ZNF600, SVBP, OR6N2, MEOX1, CLDN25,
FAM162B, PCDHB19P, OR10H5, ANKRD13D, NOL6, MCF2L, C7, TAF10, JPH4, RPL23AP7, ZNF726, DPY19L1P1, THSD7B, RAC3, OR1F1, RASGRP3, NANOS3, ZNF429, AIM2, MDM2, SHANK1, MAP3K10, HNF4A, RHAG, DCAF12L2,
UQCRBP1, SH2B3, ERGIC2, WBP1, CRCT1, RNF126, GCNT2, LOC100131479, HDGFL3, PLA2G4E, NOA1, CSMD2, SNRPD2P1, PRR35, ZNF484, HHATL, ARMC12, ZNF454, MTSS2, SLC25A30, RPL31, TAS2R30, ME2, LMOD1, ZNF813,
FASTKD2, OR8D4, SCGB1D2, MAGEB1, CCDC126, ZNF626, FRG1BP, RB1CC1, KRTAP10-10, RBP5, CAPN10, RPL21P44, LOC100132658, ZNF730, PLCXD2, ZNF853, ZNF117, H1-7, ADAMTSL1, SOCS3, ATF7IP2, PARG, LOC284648, KHDC4, INSL5,
ZNF714, DLD, ZNF812P, ZNF56P, NTN5, CILP, PLS3, LRRC30, ZBTB7A, LOC100130264, FAU, HTR3C, PPIL6, PHF20L1, ZNF223, ZBTB1, PPA1, XIAP, DVL1, YWHAE, ZNF345, ZNHIT6, SLAIN1, SKIC3, TAF9,
BTF3L4, ATP5ME, BTNL2, CAPN15, MEPE, C12orf75, SAMD1, LARP1B, VASH2, MICALL1, SLC7A9, S100P, PNMA2, TIMM8A, NACA2, SLC13A1, CPLX2, CHFR, CREBZF, PGAP2, GPR3, RPL23AP53, MCCC1, ZNF273, DEFB1,
ZNF761, KIF12, SPINK1, LRRK2, LIME1, SMIM8, TSPEAR-AS2, ARL4A, KDR, AMY1B, LILRB5, R3HDM4, TEN1, ZNF492, PKN2, DANCR, IFIT5, BTF3P11, PDX1, TMEM64, KCTD15, GOPC, AP4S1, LOC113230, ZNF880,
NACA4P, DSE, UBE3A, RPL39, AGER, PAQR6, OR8H3, FCF1, SMARCAD1, KBTBD8, RHPN1, PIGA, NPBWR2, PIWIL3, TNXB, SPATA45, LOC730110, BMP3, MUC4, GRK7, USP16, MUC3A, ZNF85, LINS1, BCR,
ADRA2C, CTNNBIP1, LAMA5, ERO1B, CCK, GAB4, MMP25, HDAC5, CDK13, LCE1A, PHAX, KLK8, FABP7, LOC100129455, GPLD1, DCANP1, NDUFS5P2, OTUD6A, SPMAP2, POM121L8P, LCE1B, MAFA, DOCK11, TPRKB, MMP13,
LTBR, GAB2, NTNG2, ERGIC3, CHMP1B, TOMM5, SNRNP27, SLC27A6, STK31, LCLAT1, RSPO1, TRIM35, LINC02693, WFDC21P, LOC284009, IDO2, POLR2A, SSX3, SMG1P2, RMP64, SLCO5A1, SNRPD2, EIF3LP3, CHRD, MNX1-AS1,
LRCH2, PDE3A, SLC45A1, NDNF, OR2T34, F8, IL5RA, PDIK1L, CASP8AP2, TTC39C, SNAI3-AS1, ZNF501, LOC90834, RPS18, CNGB1, ZNF302, LUC7L3, MTURN, ZNF479, TBC1D26, AKAP7, CYB5R2, CCNC, TRIM64EP, MRRF,
DEFB114, ZNF738, ADPRM, PXDNL, MSRA, FAM13A-AS1, SCML1, OR52N2, C7orf25, CUL5, ERBB4, RPL30, F2, PPP1R26, RPS8, REXO1, SLC34A3, SYNJ2BP, ATAD2B, DDI2, NAA16, ZKSCAN7, DSTNP3, PET100, REX1BD,
NOX5, CIDEB, HOOK3, IZUMO1R, NFKBID, DGKZ, ITCH, FAM167B, TPGS1, AKT3, ABCB10, ZNF733P, LIN7C, KDM7A, SLC37A3, RUBCNL, NUMBL, TRIM65, ARHGEF25, GLTPD2, MTSS1, CBLC, LOC100129852, DDN, CDH24,
BCAM, POLE, GCM1, YWHAEP5, LINC00205, PRR16, PFDN5, RPL36, ZBTB26, SLC30A7, TMEM167A, CLK1, ECHDC1, VWA8, FOXS1, NPAS3, SAMD3, PYDC1, CPM, ADAMTS10, PDCD2, PCBP4, GRXCR1, SSR4, VWA5B2,
CCDC88A, BMP8B, MAX, RPL26, LEFTY2, NPIPB8, CYP3A5, HLA-F-AS1, EIF4BP3, AMBP, DPM1, CHIA, RBM12, NKAPL, INSC, NCR2, RPS24, CDV3, LRRC56, PLB1, F13A1, CACNA2D4, RAMP2, SNHG29, CDC26,
FAM221A, GYPA, COL10A1, LOC441268, PID1, TMEM272, SPTY2D1, TPBG, SUSD3, TMA7, PARP16, TNS3

Low expression (677):
LAMP1 ARHGEF10L STX17 SLC44A2 RRP1 IGF2R KDM4D GBA1 PIGT PLIN5 ARPC5L ALG11 CGA PARN ARHGAP5-AS1 EXOSC6 IFT54 FAF2 LRP5 SLC6A10PB OR12D3 PRXL2A ADGRE5 CLN8 GLG1
PTTG1IP IKBKG TBX21 C6orf89 HEATR6 MUL1 GSX2 PHKG1 STARD5 GATD3 SMG6 PTPRF TIMP2 NBPF4 CMTR1 SLC61A1 TLL2 ZSWIM1 ATP1A1-AS1 CLPTM1L BEX3 WIPI2 NCSTN ZFYVE19 RASEF
FUT6 TUT1 CNDP2 TGOLN2 SORT1 IL12A ADGRE2 BABAM2 SIGLEC12 BBS4 SLC20A2 AARS1 GBA1LP SKAP1 PGS1 HCP5B LRPAP1 AP5S1 DNAAF5 D2HGDH DOLK DNAJC11 CALR OGFOD2 APOC3
CD82 IFIT3 FNDC1 UBD MYH10 CEACAM22P GPAT4 TM9SF1 CLMN JMJD7 ACTN1 VMAC TCTN2 HSD17B7P2 DDO CTSB LOC81691 ADGRG3 EIF4G3 SH3BP1 TEF CIMIP2A PRECSIT SURF6 QTGAL
BRD4 CDH26 CACNG6 GP9 POM121B RETREG2 BICC1 LRRC23 UBXN11 ADD1 TULP2 PART1 SAXO4 CEL SRPRA RRP12 ARFGAP2 PLAUR AAR2 BTN2A1 CYP4F11 PPARGC1B SIN3A PLCD1 LOC727916
AKAP13 SLC45A4 ZNF423 CNNM4 ERMAP APOB ZCWPW1 NANOGP1 PCYOX1L P3H4 SLC3A2 TMEM41B LOC400099 STX4 DHCR7 RNF26 GFRA2 RCC1L CD99L2 RNF121 GYS1 SIL1 B3GALT4 SCRN2 TEDC1
NWD1 ZNF667 TMEM248 HEXA TRIM25 SLC38A12 LINC00938 ALG1 APBA1 EIF3B DNPEP AAMP SLC43A2 MYO1C MPZL1 UBQLNL ABHD12B SPDYE2 USP11 TUBA4B GPR65 TGM1 DFFA DDX27 IRF3
IFT172 RNF183 C1orf210 GDPGP1 CD81 TRMT2B ZP2 TRIM66 EPHB1 HYMAI DAG1 GPX3 HDHD3 MAPKAP1 PSTPIP2 ZNRF3 MCCC2 PKDREJ PRKAB1 CEP68 TDRP ATP1A4 SUSD6 MANF MMP21
DPAGT1 ZDHHC5 USP51 NEO1 WASHC2A TMIGD2 DSTYK DAPK3 VWA1 LOC729739 TPRA1 GRAP GCKR GAL3ST2 GSTM2P1 LINC00652 ENG NT5DC1 RRAGC EMC1 ABCF3 ZER1 CRHR2 ZNF837 HSPD1
RETSAT AIFM3 HBEGF TMEM185A METTL1 RIC8A PFKFB4 VPS18 TAF8 ZNF648 SEMA3F NFE2L1 TM9SF4 EID1 PSMD7 SMCO4 WASL ACP2 ACTMAP ATAD3A COXFA4L3 UPF1 LOC643085 TRMU LMTK2
TANGO6 ACTRT1 ZNF106 EML2 ACAA1 RRAD PKN3 TPRXL TEKT4 LINC01233 LONP2 BCKDK ZDHHC1 GTF3C4 KCNJ5-AS1 TMCO4 NLRP12 FAM120B SIRT3 DBP GZMK ZNF567 PIGV ATG4B COL28A1
SREBF1 AK4 IMP3 SLC22A1 LRRC37A17P NHERF4 NECTIN4 ZNF773 GOLGA2P5 TFEB DLST TTLL13 TPI1 GET4 SP140 DYNLL1 PSMD3 PTCD1 GPR39 BCAR1 LIPA APMAP SNX9 KCTD11 MOB2
PIP4K2A ATP12A GJC1 CASTOR1 TFIP11 THNSL2 CDH20 MYDGF NAT10 KCNJ11 TMOD4 UQCC1 CHMP4B TBC1D9B FLCN SOD2 HSD17B6 PXMP4 GOLGA2 KCNA1 DUSP18 CASR APLN SMIM24 POFUT4
CNP LRRC37A3 DISP1 EFCAB6 TUBAL3 OAZ1 TDO2 C5orf47 LMOD3 MAJIN CMYA5 MAEA CFHR4 CRELD2 KCTD1 PUF60 VIT ZP1 UBC PCSK7 URB2 POLR1G CERS1 GALNT16 ARRDC2
POMK POTEF ACY3 H6PD SNUPN MIEF1 SLC31A1 FAM171A2 AMHR2 WBP11P1 TAF1L ING5 TSPO2 PPIAL4G NPHP1 ATP2A3 RS1 CASP9 DHRS7B MANBA PDHB LOC441228 CLCC1 STAT5A MAP2K1
EXOC7 GGA3 ANGPTL8 TUBB4B C11orf24 GSK3B GPN2 TMEM62 PACSIN3 DNAJB12 SPPL3 FERMT1 TIPE1 POPDC3 SLC9A1 AKAP8L WDR6 TTC19 RTP3 EHD3 FAM182A COLGALT1 APP ALKAL1 ATP13A4
ZXDB CFAP157 PTRH1 CXCL16 C11orf97 DGCR2 COMT FBXL21P PPARD SLC35E3 ZBTB43 CAP1 OR2F1 ZNF607 GLT8D1 CYP19A1 LINC01346 TLR6 MACF1 VCP MYADM SIGLEC17P PRPF19 ATP6V1B2 ZNF77
NRP1 ENDOG ZBTB40 CST5 FAM3D HOXA11 WDR73 SERPINI2 RRP36 LSP1 BRAT1 HSD17B7 IGSF22 NUDC FOXK2 RNASE2 LGR6 POU2AF1 NFATC2IP EFTUD2 NDUFC2 ART5 GNA12 ECE1 DCAF7
CXCL13 RALB C1QTNF9B LRRC38 DNMT1 FAM86C2P PRKCQ WASHC2C IRF1 IL26 HSPB6 LRRC43 CHSY1 SLC2A3 ADORA3 CCDC137 ISL1 CYB5D1 GLB1 HFE ESRP1 GRM6 GOLGA2P11 PLIN4 MYOT
WBP11 CMKLR2 FRMD7 MYOC FBH1 TTC17 KMT5C KRI1 VANGL1 CD177 SMIM12 AGFG2 LMAN2 APLP2 FBXW9 SDR16C5 CFAP221 BTRC SLC37A4 BIK SPATA2 C4BPA PCDHB5 SYAP1 TM6SF1
COQ10A ARL8B ATP13A3 PUM1 TRUB2 SDF4 GGT6 CPT2 COG1 FKBP2 NAV1 NHLRC1 PNLIPRP2 ATP6V0A1 VPS36 CLDN20 PRPF31 HPS6 TAOK1 TMEM94 LMAN2L ACSM2B ACTN3 C2orf81 HACD2
ACCS MIOX NCAN PPARG IPCEF1 TTPAL UMODL1 LOC442572 CIITA NME9 PTGFRN TRAPPC9 PBX1 PCSK6 CLIP3 DCAF5 GPA33 SRRM2 EEF1A1P9 CCL27 CNOT11 MCU XPO6 PFDN6 MATN1
NCF4 AGPAT4 YEATS2 MRPS18A POR DDX51 MMACHC GABRB2 SUMF2 FTSJ3 MCM4 SDCBP2 AEBP1 KRT4 FETUB MORC2-AS1 CRISPLD2 DDX41 KIAA2013 MOB3C BATF2 HIPK4 LPCAT3 VPS35 KRTAP3-2
LDOC1 TUBA3E MMRN1 RFC2 SLC15A2 WDR1 MAT1A ACSS2 NADK2 PSME4 C5orf22 NTPCR NIBAN3 RELB ASH1L LUZP1 SUN2 GANC ZFYVE1 RHBDD2 SLC22A17 VPS39 TRAIP GPKOW ATP8B1
ZDHHC7 PIGO UBE2D4 MRPS12 LRRC3B SERPINB9P1 HECW2 ZNF438 HSDL2 ZPLD1 SLC35F6 CLCN7 AGBL4 TMEM161A MFAP3L DNPH1 SLC13A2 IFT38 BCAS1 APH1B DDX19A GSTM2 ARHGAP24 SIDT2 TCTN3
HMGXB3 MTX1 DHX30 PAAF1 SEMA4C RRM2B ZAR1 PLEKHG1 CNST MAGED1 RUFY1 MOB3A TTC8 TMED1 ASS1 CD27-AS1 SNRNP35 TPP1 AWAT2 HCFC1 LOC254028 CFAP251 ANXA9 GTF3C1 CYBC1
MTMR14 CFHR5 UBQLN1 MUC1 LOC729722 RTCB TOMM34 GGT8P TOR3A ASGR2 LGALS13 ATP1B2 CDK12 PRELP ECHS1 BICD1 PDE7B MYH3 BTBD1 TMED10 STAB2 HSPA1B PSMD2 FAM86C1P OGFOD3
NOP56 PWP2
